Transcription factor: IRF9 (interferon regulatory factor 9)
Species: Homo sapiens
Database: ChEA3 tissue library, brain
Content: genes co-expressed with the factor in samples of this tissue

Co-expressed genes (300):
PARP10 HLA-E UBA7 LGALS3BP MX1 PLAAT4 IFI6 TAP1 IFI44L HLA-A CD74 PARP14 CSRP1 PCDHGC3 OAS3 GSN SAMD9L IFIH1 HLA-C BST2 DTX3L B2M ISG15 TSC22D4 SIRT2
STAT2 C1S SHFL TPP1 MLC1 PLXNB3 DPP7 AGT RSAD2 HSPB8 STAT1 NLRC5 HLA-B S100B RNF213 IFIT2 PLEKHB1 MAG HEPN1 APOE HSPA2 IFIT3 CLU IFIT1 SAMD9
PMP22 CDC42EP1 EFHD1 APOD SELENOW IFITM1 TMBIM1 HLA-DRB1 TRIM47 SLC25A18 CRYAB TAPBP VSIR HERC6 CMTM5 RAMP1 CYP27A1 RNASE1 PAQR6 OAS2 RGCC AC007325.2 TAP2 PSMB8 GPRC5B
MAL DBNDD2 ACO2 C1R ATP1B2 C4B SEC14L2 SEMA3B SHISA4 C4A CST3 GPR37L1 CNP PTGDS KLK6 PPP1R14A CXCL10 HTRA1 BSG PIK3IP1 CBR1 FEZ1 APOL6 ITM2C PADI2
GPR37 ELOVL1 ANGPTL4 APLNR AL513122.2 ITPKB FIBIN HCG4P5 FAAH TNS2 FA2H SH3TC1 FAM107A CTSD HHATL SLC5A11 ZCCHC24 TRADD GFAP SERPINB6 OAS1 PHLDB1 SGK1 BCAN SLC27A1
HELZ2 LTBP3 ARRDC2 SLC48A1 WBP2 CHADL IPO13 PRELP SEPTIN4 RP11-295K3.1 NR1H2 MAP4 NTSR2 IFI44 S1PR5 ADIRF APLP1 CLDND1 FCGRT TMEM63A CMPK2 TRIM25 ARAP1 ITGB4 IGSF8
SUN2 CTSF NAPA CAPN3 CARNS1 HLA-DPA1 TF IFI35 TTYH2 RTP4 KCNJ10 IFI27 LDHD TP53INP2 OLIG1 PSAP IFI16 ATP6V0E2 MAP6D1 MAOB ROGDI TRIM22 NDRG2 NACC2 ACADVL
RASL12 ALDOA AQP1 CCND3 GAS2L1 GALNT15 LY6E PRDX5 GPIHBP1 MOG TMC6 GAL3ST1 EML3 COMT C1QC PREX1 TFEB SPATA20 GBP1 HAPLN2 GPAA1 ADORA1 SCD5 SMOX SLC38A3
ABCA2 PBXIP1 NLGN3 C1QTNF5 GATM ATP6AP1 NDRG1 SOX18 SNORC RTKN GPM6B NFIX LHPP MBP EGFL7 EPSTI1 RHOB ACSS1 PLXNB1 LGALS9 TMT1A CSF1R FAM3A GPI QDPR
ZNFX1 FGF1 LGALS3 SLCO2B1 BOK GUK1 TNFSF12 NINJ2 ARHGAP31 PARP9 CORO2B COL9A2 PNPLA6 DYSF ALDH1L1 DTNA ESAM HLA-DRA SFXN5 TMEM151A NRSN2 PEA15 CLPTM1 PLPP3 HIP1R
ENG DEPP1 CDK18 MT1M VWF SOX10 BIN1 CALCOCO1 ARHGAP1 SLC31A2 C2orf72 MAP1LC3A PMP2 DAAM2 MAN2C1 RNH1 RUSF1 LGI3 TMEM204 NHERF2 GBP2 GPC1 PARP12 CLDN5 USH1C
TSPAN15 MLF2 LAMP2 CASP1 HBB SLC6A11 ALDOC TMEM273 DHX58 TNFSF13 AIFM3 DDX60 PYGB TMEM205 REG1A SNTA1 TECR ATP1A2 PDK4 SORT1 ITGA7 MAST3 CRAT GJB1 RAPGEF3
